heme transmembrane transport
Drosophila melanogaster, Gene Ontology annotations

The process in which heme, any compound of iron complexed in a porphyrin (tetrapyrrole) ring, is transported from one side of a membrane to the other by means of some agent such as a transporter or pore.

Identifier: GO:0035351
Synonyms: heme membrane transport
Parent terms: is a heme transport; is a iron ion transmembrane transport
Aspect: biological process
Evidence codes: IEA electronic annotation

Genes annotated directly (3):
- Hmt-1 (Heavy metal tolerance factor 1): involved in, IEA
- CG7627 (uncharacterized protein): involved in, IEA
- Mrp5 (Multidrug resistance protein 5): involved in, IEA
